# neuroendocrine tumor

Organism: Mus musculus
Source: Alliance of Genome Resources disease annotations
Evidence codes: IEA electronic annotation

An endocrine gland cancer that has material basis in neuroendocrine cells.

Associated genes (2):
- Calr (calreticulin): implicated via orthology, IEA based on CALR (Hsa)
- Daxx (Fas death domain-associated protein): marker via orthology, IEA based on DAXX (Hsa)

Further genes annotated to more specific terms (70):
- Ret (ret proto-oncogene)
- Skp2 (S-phase kinase-associated protein 2)
- Kmt2d (lysine (K)-specific methyltransferase 2D)
- Hspa1b (heat shock protein family A (Hsp70) member 1B)
- Hbb-bt (hemoglobin, beta adult t chain)
- Dmd (dystrophin, muscular dystrophy)
- Eno2 (enolase 2, gamma neuronal)
- Atm (ataxia telangiectasia mutated)
- Itgb1 (integrin beta 1 (fibronectin receptor beta))
- Bcl2 (B cell leukemia/lymphoma 2)
- Cyp24a1 (cytochrome P450, family 24, subfamily a, polypeptide 1)
- Slc2a2 (solute carrier family 2 (facilitated glucose transporter), member 2)
- Foxa1 (forkhead box A1)
- Acvr1b (activin A receptor, type 1B)
- Ptk2 (PTK2 protein tyrosine kinase 2)
- Apoc3 (apolipoprotein C-III)
- Chrna5 (cholinergic receptor, nicotinic, alpha polypeptide 5)
- Syt13 (synaptotagmin XIII)
- Hbb-b1 (hemoglobin, beta adult major chain)
- Xpo5 (exportin 5)
- Cdk4 (cyclin dependent kinase 4)
- Kdm6a (lysine (K)-specific demethylase 6A)
- Axin2 (axin 2)
- Mthfr (methylenetetrahydrofolate reductase)
- Igf1r (insulin-like growth factor I receptor)
- Rarb (retinoic acid receptor, beta)
- Pik3r1 (phosphoinositide-3-kinase regulatory subunit 1)
- Cd68 (CD68 antigen)
- Chrna9 (cholinergic receptor, nicotinic, alpha polypeptide 9)
- E2f1 (E2F transcription factor 1)
- Chrnb4 (cholinergic receptor, nicotinic, beta polypeptide 4)
- Lamc2 (laminin, gamma 2)
- Hbb-bs (hemoglobin, beta adult s chain)
- Mtor (mechanistic target of rapamycin kinase)
- Pbrm1 (polybromo 1)
- Spa17 (sperm autoantigenic protein 17)
- Chrna3 (cholinergic receptor, nicotinic, alpha polypeptide 3)
- Ccnd1 (cyclin D1)
- Men1 (multiple endocrine neoplasia 1)
- Max (Max protein)
- Slit2 (slit guidance ligand 2)
- Errfi1 (ERBB receptor feedback inhibitor 1)
- Rad52 (RAD52 homolog, DNA repair protein)
- Prlr (prolactin receptor)
- Fat1 (FAT atypical cadherin 1)
- Pgf (placental growth factor)
- Cdk6 (cyclin dependent kinase 6)
- Pcsk1 (proprotein convertase subtilisin/kexin type 1)
- Rictor (RPTOR independent companion of MTOR, complex 2)
- Cdkn1b (cyclin dependent kinase inhibitor 1B)
- Sstr4 (somatostatin receptor 4)
- Dnmt3b (DNA methyltransferase 3B)
- Fgfr3 (fibroblast growth factor receptor 3)
- Serpina10 (serine (or cysteine) peptidase inhibitor, clade A (alpha-1 antiproteinase, antitrypsin), member 10)
- Lama3 (laminin, alpha 3)
- Mgmt (O-6-methylguanine-DNA methyltransferase)
- Grp (gastrin releasing peptide)
- Trpa1 (transient receptor potential cation channel, subfamily A, member 1)
- Tgfbr2 (transforming growth factor, beta receptor II)
- Met (met proto-oncogene, receptor tyrosine kinase)
- Atrx (ATRX, chromatin remodeler)
- Eef2 (eukaryotic translation elongation factor 2)
- Btc (betacellulin, epidermal growth factor family member)
- Trp73 (transformation related protein 73)
- Apoa1 (apolipoprotein A-I)
- Hbb-b2 (hemoglobin, beta adult minor chain)
- Lamb3 (laminin, beta 3)
- Csf1r (colony stimulating factor 1 receptor)
- Hbb-bh2 (hemoglobin beta, bh2)
- Pmp22 (peripheral myelin protein 22)

Identifier: DOID:169
Synonyms: neuroendocrine neoplasm; neuroendocrine tumors
Parent terms: is a endocrine gland cancer; is a neuroectodermal tumor
Child terms with annotated genes: small intestine carcinoid neuroendocrine tumor (7); islet cell tumor (13); neuroendocrine carcinoma (52); intestinal neuroendocrine benign tumor (1); gastrinoma (5)
